Phenotype: increased metastatic potential
Species: Mus musculus
Database: Mouse Genome Informatics, Mammalian Phenotype annotations of single-gene genotypes
Description: greater likelihood of a tumor cell spreading from the site of the initial tumor formation and forming a secondary tumor at another site not directly connected with it
Identifier: MP:0001272
Synonyms: elevated metastatic potential; increase in metastasis potential; increase in potential to develop metastases
Parent terms: is a abnormal metastatic potential

Genes whose perturbation gives this phenotype (31):
- Apc (APC, WNT signaling pathway regulator): Apc<tm2Rfo>/Apc<+> PMID:23955540
- Atf2 (activating transcription factor 2): Atf2<Tg(Gzma-Klra1)7Wum>/Atf2<+> PMID:10694580
- Braf (B-Raf proto-oncogene, serine/threonine kinase): Braf<tm1Bbd>/Braf<+> PMID:21383153
- Ccdc80 (coiled-coil domain containing 80): Ccdc80<tm1Ppal>/Ccdc80<tm1Ppal> PMID:25497869
- Cd226 (CD226 antigen): Cd226<tm1.1Cln>/Cd226<tm1.1Cln> PMID:19029380
- Cdkn1a (cyclin dependent kinase inhibitor 1A): Cdkn1a<tm1Tyj>/Cdkn1a<tm1Tyj> PMID:12810620
- Cdkn2a (cyclin dependent kinase inhibitor 2A): Cdkn2a<tm2.1Brn>/Cdkn2a<tm2.1Brn> PMID:11544530; Cdkn2a<tm1Cjs>/Cdkn2a<tm1Cjs> PMID:15314658
- Cst3 (cystatin C): Cst3<tm1Karl>/Cst3<tm1Karl> PMID:10748866
- E2f1 (E2F transcription factor 1): E2f1<tm1Njd>/E2f1<tm1Njd> PMID:8653789
- Epha2 (Eph receptor A2): Epha2<Gt(KST085)Byg>/Epha2<Gt(KST085)Byg> PMID:16849550
- Fasl (Fas ligand): Fasl<del1Hong>/Fasl<del1Hong> PMID:16935260
- Hic1 (hypermethylated in cancer 1): Hic1<tm1Sbb>/Hic1<+> PMID:12539045
- Hmgn1 (high mobility group nucleosomal binding domain 1): Hmgn1<tm1Mbus>/Hmgn1<tm1Mbus> PMID:16061652
- Htatip2 (HIV-1 Tat interactive protein 2): Htatip2<tm1Hx>/Htatip2<+> PMID:14695192
- Ifng (interferon gamma): Ifng<tm1Ts>/Ifng<tm1Ts> PMID:19734231
- Ifngr1 (interferon gamma receptor 1): Ifngr1<tm1Agt>/Ifngr1<tm1Agt> PMID:19734231
- Il5 (interleukin 5): Il5<tm1Ktk>/Il5<tm1Ktk> PMID:22174445
- Il5ra (interleukin 5 receptor, alpha): Il5ra<tm1Ktk>/Il5ra<tm1Ktk> PMID:22174445
- Itgal (integrin alpha L): Itgal<tm1Wpfl>/Itgal<tm1Wpfl> PMID:8955185
- Lep (leptin): Lep<ob>/Lep<ob> PMID:16998795
- Lepr (leptin receptor): Lepr<db>/Lepr<db> PMID:16998795
- Mcm3 (minichromosome maintenance complex component 3): Mcm3<tm1.1Geno>/Mcm3<+> PMID:26456157; Mcm3<tm1.2Geno>/Mcm3<+> PMID:26456157
- Msmb (beta-microseminoprotein): Msmb<tm1Xuan>/Msmb<tm1Xuan> PMID:15674347
- Pten (phosphatase and tensin homolog): Pten<tm1.1Mro>/Pten<+> PMID:26123588
- Rb1 (RB transcriptional corepressor 1): Rb1<tm1Brd>/Rb1<+> PMID:8134105; Rb1<tm1Tyj>/Rb1<+> PMID:17893233
- Rnf19b (ring finger protein 19B): Rnf19b<tm1Jkorn>/Rnf19b<tm1Jkorn> PMID:19915045
- Smad3 (SMAD family member 3): Smad3<tm1Par>/Smad3<tm1Par> PMID:9753318
- Tnfrsf10b (tumor necrosis factor receptor superfamily, member 10b): Tnfrsf10b<tm1.1Cjk>/Tnfrsf10b<tm1.1Cjk> PMID:18079967
- Tom1l2 (target of myb1-like 2 (chicken)): Tom1l2<Gt(XG909)Byg>/Tom1l2<Gt(XG909)Byg> PMID:18343975
- Tpx2 (TPX2, microtubule-associated): Tpx2<Gt(D028B03)Wrst>/Tpx2<+> PMID:22266221
- Trp53 (transformation related protein 53): Trp53<tm3.1Glo>/Trp53<+> PMID:15607981; Trp53<tm2.1Tyj>/Trp53<+> PMID:15607980; Trp53<tm3.1Tyj>/Trp53<+> PMID:15607980; 1 more
